Organism: Homo sapiens
Source: Enrichr library Rummagene signatures
Set type: gene sets mined from supplementary tables of open-access papers
Resource: https://rummagene.com/

Labelled up (32):
ID2, INMT, ADGRA2, CEBPD, SYNPO2, EMX2, MMP28, LMOD1, ACKR2, ST6GALNAC5, SPEG, ID4, KLF4, CXCL1, WFDC1, CXCL2, FBLN2, CTNNA3, MYOCD, CXCL3, NTRK3, MMRN2, SORBS1, ACTG2, LMCD1,
ELN, JUNB, CRISPLD2, TEK, SYTL2, MTURN, GHDC

Set: PMC10168696-elife-81370.nxml--Cord UP
Study: PMC10168696
